# TG(22:0/18:3(6Z,9Z,12Z)/18:3(6Z,9Z,12Z))

Organism: Homo sapiens
Source: Harmonizome dataset HMDB Metabolites of Enzymes
Set type: metabolite
Association: protein-metabolite associations by manual literature curation
Measurement: association by literature curation

Genes (34):
APOA1, APOA4, APOA5, APOB, APOC3, APOE, CD36, CEL, CES1, CETP, CPT1A, CPT1B, CPT2, DGAT1, DGAT2, LIPA, LIPC, LIPE, LIPF, LIPG, LPL, MGLL, MOGAT1, MOGAT2, MOGAT3,
MTTP, P4HB, PLB1, PNLIP, PNLIPRP1, PNLIPRP2, PNPLA3, PNPLA4, SLC27A1

Link: http://www.hmdb.ca/metabolites/HMDB46667
